# FASTKD1

Organism: Homo sapiens
Source: miEAA, NPInter mature

microRNAs (2):
- hsa-miR-16-1-3p
- hsa-miR-23a-3p
